microRNA set: filopodium tip (GO:0032433)
Species: Homo sapiens
Database: miEAA, GO Annotations indirect mature

microRNAs (386):
hsa-miR-3165, hsa-miR-365b-3p, hsa-miR-4705, hsa-miR-4698, hsa-miR-424-5p, hsa-miR-375-3p, hsa-miR-7977, hsa-miR-7852-3p, hsa-miR-519e-3p, hsa-miR-4763-5p, hsa-miR-130b-5p, hsa-miR-92a-3p, hsa-miR-6511a-5p, hsa-miR-1303, hsa-miR-20b-5p, hsa-miR-7110-5p, hsa-miR-599, hsa-miR-15a-5p, hsa-miR-7851-3p, hsa-miR-8084, hsa-miR-6756-3p, hsa-miR-134-3p, hsa-miR-6769b-5p, hsa-miR-6842-5p, hsa-miR-6848-3p,
hsa-miR-410-5p, hsa-miR-4645-3p, hsa-miR-887-5p, hsa-miR-6893-3p, hsa-miR-4455, hsa-miR-520d-3p, hsa-miR-223-5p, hsa-miR-519e-5p, hsa-miR-6769b-3p, hsa-miR-1224-3p, hsa-miR-6758-5p, hsa-miR-26a-5p, hsa-miR-211-3p, hsa-let-7g-3p, hsa-miR-1827, hsa-miR-3937, hsa-miR-4659a-3p, hsa-miR-649, hsa-miR-6786-3p, hsa-miR-6745, hsa-miR-4769-5p, hsa-miR-5582-5p, hsa-miR-4685-3p, hsa-miR-4302, hsa-miR-432-3p,
hsa-miR-6796-3p, hsa-miR-6778-5p, hsa-miR-302e, hsa-miR-3910, hsa-miR-200b-3p, hsa-miR-548ar-3p, hsa-miR-4487, hsa-miR-3158-3p, hsa-miR-5583-5p, hsa-miR-302c-3p, hsa-miR-6819-3p, hsa-miR-3926, hsa-miR-331-3p, hsa-miR-520d-5p, hsa-miR-6795-3p, hsa-miR-5011-5p, hsa-miR-133a-5p, hsa-miR-5195-5p, hsa-miR-3187-3p, hsa-miR-297, hsa-miR-4694-5p, hsa-miR-4475, hsa-miR-17-5p, hsa-miR-495-3p, hsa-miR-8085,
hsa-miR-507, hsa-miR-7151-3p, hsa-miR-6838-5p, hsa-miR-5688, hsa-miR-515-3p, hsa-miR-26b-5p, hsa-miR-5580-3p, hsa-miR-221-3p, hsa-miR-4731-5p, hsa-miR-4287, hsa-miR-141-5p, hsa-miR-1470, hsa-miR-503-5p, hsa-miR-105-5p, hsa-miR-522-3p, hsa-miR-431-5p, hsa-miR-103a-3p, hsa-miR-484, hsa-miR-323b-5p, hsa-miR-5089-5p, hsa-miR-6884-3p, hsa-miR-6134, hsa-miR-558, hsa-miR-6752-5p, hsa-miR-6754-5p,
hsa-miR-6766-5p, hsa-miR-6504-3p, hsa-miR-1915-5p, hsa-miR-4753-3p, hsa-miR-4270, hsa-miR-383-3p, hsa-miR-149-3p, hsa-miR-4654, hsa-miR-4666b, hsa-miR-494-5p, hsa-miR-5007-5p, hsa-miR-1270, hsa-miR-106b-5p, hsa-miR-3127-5p, hsa-miR-1293, hsa-miR-4797-5p, hsa-miR-335-5p, hsa-miR-548az-3p, hsa-miR-9500, hsa-miR-4801, hsa-miR-183-5p, hsa-miR-6756-5p, hsa-miR-4524b-5p, hsa-let-7c-3p, hsa-miR-6089,
hsa-miR-4438, hsa-miR-1277-5p, hsa-miR-298, hsa-miR-573, hsa-miR-1260a, hsa-miR-1910-3p, hsa-miR-512-3p, hsa-miR-5582-3p, hsa-miR-520b-3p, hsa-miR-4524a-3p, hsa-miR-1207-5p, hsa-miR-3152-5p, hsa-miR-4684-5p, hsa-miR-200c-3p, hsa-miR-3065-5p, hsa-miR-940, hsa-miR-302b-3p, hsa-miR-152-3p, hsa-miR-5589-5p, hsa-miR-4667-3p, hsa-miR-1909-3p, hsa-miR-6799-5p, hsa-miR-455-3p, hsa-miR-6810-3p, hsa-miR-3924,
hsa-miR-302a-3p, hsa-miR-495-5p, hsa-miR-557, hsa-miR-6893-5p, hsa-miR-6792-3p, hsa-miR-129-5p, hsa-miR-500a-5p, hsa-miR-3689a-3p, hsa-miR-6843-3p, hsa-miR-4728-5p, hsa-miR-145-5p, hsa-miR-6780a-5p, hsa-miR-370-3p, hsa-miR-3913-5p, hsa-miR-613, hsa-miR-6894-3p, hsa-miR-620, hsa-miR-6868-3p, hsa-miR-7106-5p, hsa-miR-3129-3p, hsa-miR-6867-5p, hsa-miR-1251-3p, hsa-miR-30a-5p, hsa-miR-3658, hsa-miR-136-5p,
hsa-miR-99a-3p, hsa-miR-520a-3p, hsa-let-7a-2-3p, hsa-miR-511-3p, hsa-miR-5695, hsa-miR-1271-3p, hsa-miR-4649-3p, hsa-miR-30b-3p, hsa-miR-3652, hsa-miR-6771-3p, hsa-miR-4308, hsa-miR-4471, hsa-miR-6877-3p, hsa-miR-6809-3p, hsa-miR-758-5p, hsa-miR-6883-5p, hsa-miR-888-5p, hsa-miR-548a-3p, hsa-miR-6128, hsa-miR-550a-5p, hsa-miR-3161, hsa-miR-30c-5p, hsa-miR-6516-5p, hsa-miR-4272, hsa-miR-506-3p,
hsa-miR-6887-3p, hsa-miR-3622a-5p, hsa-miR-4326, hsa-miR-19a-5p, hsa-miR-4778-3p, hsa-miR-3675-3p, hsa-miR-33b-3p, hsa-miR-219b-3p, hsa-miR-567, hsa-miR-365a-3p, hsa-miR-338-5p, hsa-miR-193a-3p, hsa-miR-493-5p, hsa-miR-4774-3p, hsa-miR-1233-5p, hsa-miR-21-5p, hsa-miR-6785-5p, hsa-miR-532-3p, hsa-miR-497-5p, hsa-miR-302d-3p, hsa-miR-650, hsa-miR-101-3p, hsa-miR-1224-5p, hsa-miR-3663-5p, hsa-miR-93-5p,
hsa-miR-3177-5p, hsa-miR-6751-3p, hsa-miR-6805-3p, hsa-miR-2054, hsa-miR-6841-3p, hsa-miR-6826-3p, hsa-miR-6858-3p, hsa-miR-892b, hsa-miR-372-3p, hsa-miR-8059, hsa-miR-31-3p, hsa-miR-1236-3p, hsa-miR-4276, hsa-miR-4648, hsa-miR-642a-5p, hsa-miR-155-5p, hsa-miR-6499-3p, hsa-miR-4528, hsa-miR-524-5p, hsa-miR-6731-5p, hsa-miR-1193, hsa-miR-206, hsa-miR-409-3p, hsa-miR-3668, hsa-miR-373-3p,
hsa-miR-4723-3p, hsa-miR-3122, hsa-miR-6747-5p, hsa-miR-6131, hsa-miR-92b-3p, hsa-miR-6740-3p, hsa-miR-515-5p, hsa-miR-548e-3p, hsa-miR-3680-3p, hsa-miR-20a-5p, hsa-miR-2681-5p, hsa-miR-490-3p, hsa-miR-4763-3p, hsa-miR-32-5p, hsa-miR-148b-3p, hsa-miR-5088-5p, hsa-miR-6769a-5p, hsa-miR-4463, hsa-miR-193b-3p, hsa-miR-3613-5p, hsa-miR-361-5p, hsa-miR-520e-3p, hsa-miR-302f, hsa-miR-5691, hsa-miR-3124-3p,
hsa-miR-3934-3p, hsa-miR-3662, hsa-miR-374a-3p, hsa-miR-526b-3p, hsa-miR-5694, hsa-miR-4531, hsa-miR-3160-3p, hsa-miR-195-5p, hsa-miR-218-5p, hsa-miR-6879-3p, hsa-miR-6506-5p, hsa-miR-6806-5p, hsa-miR-3689b-3p, hsa-miR-99b-3p, hsa-miR-924, hsa-miR-3183, hsa-miR-6749-3p, hsa-miR-548f-3p, hsa-miR-7850-5p, hsa-miR-30c-2-3p, hsa-miR-4477b, hsa-miR-374a-5p, hsa-miR-15b-5p, hsa-miR-3918, hsa-miR-19b-1-5p,
hsa-miR-5011-3p, hsa-miR-4733-5p, hsa-miR-646, hsa-miR-7853-5p, hsa-miR-190a-3p, hsa-miR-450a-1-3p, hsa-miR-4423-3p, hsa-miR-519d-5p, hsa-miR-3192-5p, hsa-miR-6783-5p, hsa-miR-3612, hsa-miR-6734-3p, hsa-miR-429, hsa-miR-1260b, hsa-miR-4676-5p, hsa-miR-502-5p, hsa-miR-6779-5p, hsa-miR-3689c, hsa-miR-24-2-5p, hsa-miR-30c-1-3p, hsa-miR-7856-5p, hsa-miR-3976, hsa-miR-218-1-3p, hsa-miR-8079, hsa-miR-19b-2-5p,
hsa-miR-24-1-5p, hsa-miR-520c-3p, hsa-miR-4691-5p, hsa-miR-144-3p, hsa-miR-3692-5p, hsa-miR-148a-3p, hsa-miR-6788-5p, hsa-miR-3667-3p, hsa-miR-6722-3p, hsa-miR-6849-3p, hsa-miR-574-5p, hsa-miR-381-5p, hsa-miR-1178-3p, hsa-miR-4786-5p, hsa-miR-4731-3p, hsa-miR-1273h-5p, hsa-miR-548s, hsa-miR-224-3p, hsa-miR-4446-3p, hsa-miR-4483, hsa-miR-130b-3p, hsa-miR-670-3p, hsa-miR-363-5p, hsa-miR-3650, hsa-miR-519d-3p,
hsa-miR-4524a-5p, hsa-miR-192-3p, hsa-miR-450b-5p, hsa-miR-1292-5p, hsa-miR-6878-5p, hsa-miR-1238-3p, hsa-miR-3616-5p, hsa-miR-4430, hsa-miR-5197-3p, hsa-miR-16-5p, hsa-miR-4441, hsa-miR-6875-3p, hsa-miR-124-3p, hsa-miR-4267, hsa-miR-138-5p, hsa-miR-7160-5p, hsa-miR-1245a, hsa-miR-1-3p, hsa-miR-575, hsa-miR-5088-3p, hsa-miR-6513-5p, hsa-miR-6856-5p, hsa-miR-106a-5p, hsa-miR-6748-5p, hsa-miR-6808-5p,
hsa-miR-4529-5p, hsa-miR-4795-5p, hsa-miR-4659b-3p, hsa-miR-550a-3-5p, hsa-miR-139-3p, hsa-miR-619-5p, hsa-miR-8069, hsa-miR-3190-5p, hsa-miR-6801-3p, hsa-miR-203a-5p, hsa-miR-4328
